Organism: Xenopus laevis
Source: Gene Ontology annotations
Aspect: molecular function
Evidence codes: IEA electronic annotation

Genes annotated directly (1):
- ca1.L (carbonic anhydrase I L homeolog): enables, IEA

GO term: cyanamide hydratase activity
Catalysis of the reaction: urea = cyanamide + H2O.
Identifier: GO:0018820
Parent terms: is a hydro-lyase activity
